Organism: Bos taurus
Source: Gene Ontology annotations
Aspect: cellular component
Evidence codes: IBA biological aspect of ancestor; IEA electronic annotation

Genes annotated directly (1):
- SEM1 (SEM1 26S proteasome subunit): part of, IEA

Genes annotated directly: part of, IBA (8):
- PSMD12 (proteasome 26S subunit, non-ATPase 12)
- PSMD11 (proteasome 26S subunit, non-ATPase 11)
- PSMD8 (proteasome 26S subunit, non-ATPase 8)
- PSMD7 (proteasome 26S subunit, non-ATPase 7)
- PSMD6 (proteasome 26S subunit, non-ATPase 6)
- ADRM1 (ADRM1 26S proteasome ubiquitin receptor)
- PSMD3 (proteasome 26S subunit, non-ATPase 3)
- PSMD13 (proteasome 26S subunit, non-ATPase 13)

GO term: proteasome regulatory particle, lid subcomplex
The subcomplex of the proteasome regulatory particle that forms the peripheral lid, which is added on top of the base subcomplex.
Identifier: GO:0008541
Parent terms: is a protein-containing complex; part of proteasome regulatory particle
